Organism: Macaca mulatta
Source: Gene Ontology annotations
Aspect: molecular function
Evidence codes: IBA biological aspect of ancestor; IEA electronic annotation

Genes annotated directly (1):
- C3AR1: enables, IBA; IEA

GO term: complement component C3a receptor activity
Combining with the C3a product of the complement cascade and transmitting the signal from one side of the membrane to the other to initiate a change in cell activity.
Identifier: GO:0004876
Parent terms: is a complement receptor activity
